TG(16:1(9Z)/22:2(13Z,16Z)/22:4(7Z,10Z,13Z,16Z))
Homo sapiens, Harmonizome dataset HMDB Metabolites of Enzymes

Link: http://www.hmdb.ca/metabolites/HMDB48866
Set type: metabolite
Association: protein-metabolite associations by manual literature curation
Measurement: association by literature curation

Genes (34):
- APOA1 (apolipoprotein A1)
- APOA4 (apolipoprotein A4)
- APOA5 (apolipoprotein A5)
- APOB (apolipoprotein B)
- APOC3 (apolipoprotein C3)
- APOE (apolipoprotein E)
- CD36 (CD36 molecule (CD36 blood group))
- CEL (carboxyl ester lipase)
- CES1 (carboxylesterase 1)
- CETP (cholesteryl ester transfer protein)
- CPT1A (carnitine palmitoyltransferase 1A)
- CPT1B (carnitine palmitoyltransferase 1B)
- CPT2 (carnitine palmitoyltransferase 2)
- DGAT1 (diacylglycerol O-acyltransferase 1)
- DGAT2 (diacylglycerol O-acyltransferase 2)
- LIPA (lipase A, lysosomal acid type)
- LIPC (lipase C, hepatic type)
- LIPE (lipase E, hormone sensitive type)
- LIPF (lipase F, gastric type)
- LIPG (lipase G, endothelial type)
- LPL (lipoprotein lipase)
- MGLL (monoglyceride lipase)
- MOGAT1 (monoacylglycerol O-acyltransferase 1)
- MOGAT2 (monoacylglycerol O-acyltransferase 2)
- MOGAT3 (monoacylglycerol O-acyltransferase 3)
- MTTP (microsomal triglyceride transfer protein)
- P4HB (prolyl 4-hydroxylase subunit beta)
- PLB1 (phospholipase B1)
- PNLIP (pancreatic lipase)
- PNLIPRP1 (pancreatic lipase related protein 1)
- PNLIPRP2 (pancreatic lipase related protein 2 (gene/pseudogene))
- PNPLA3 (patatin like domain 3, 1-acylglycerol-3-phosphate O-acyltransferase)
- PNPLA4 (patatin like domain 4, phospholipase and triacylglycerol lipase)
- SLC27A1 (solute carrier family 27 member 1)
